Compound: PD216737
Species: Homo sapiens
Database: Probes & Drugs

Targets (4):
- CAWG_05553: cellular pActivity 5.12
- MAPT (microtubule associated protein tau): biochemical pActivity 5.7
- NPC1 (NPC intracellular cholesterol transporter 1): biochemical pActivity 5.5
- SMN1 (survival of motor neuron 1, telomeric): biochemical pActivity 4.95
